Organism: Mus musculus
Source: MSigDB 2026.2.Mm, Mammalian Phenotype Ontology

Members (53):
- Lyst (lysosomal trafficking regulator)
- Pah (phenylalanine hydroxylase)
- Kit (Kit proto-oncogene receptor tyrosine kinase)
- Snai2 (snail family zinc finger 2)
- Hcfc1 (host cell factor C1)
- Tpcn2 (two pore segment channel 2)
- Vsx2 (visual system homeobox 2)
- Atox1 (antioxidant 1 copper chaperone)
- Fig4 (FIG4 phosphoinositide 5-phosphatase)
- Bloc1s4 (biogenesis of lysosomal organelles complex-1, subunit 4, cappuccino)
- Rab38 (RAB38, member RAS oncogene family)
- Ap3d1 (adaptor-related protein complex 3, delta 1 subunit)
- Nf1 (neurofibromin 1)
- Vps33a (VPS33A CORVET/HOPS core subunit)
- Bcl2 (B cell leukemia/lymphoma 2)
- Hps6 (HPS6, biogenesis of lysosomal organelles complex 2 subunit 3)
- Slc24a5 (solute carrier family 24, member 5)
- Tyr (tyrosinase)
- Tbx19 (T-box 19)
- Pax6 (paired box 6)
- Oca2 (oculocutaneous albinism II)
- Mbtps1 (membrane-bound transcription factor peptidase, site 1)
- Bloc1s3 (biogenesis of lysosomal organelles complex-1, subunit 3)
- Magoh (mago homolog, exon junction complex core component)
- Ap3b1 (adaptor-related protein complex 3, beta 1 subunit)
- Mc1r (melanocortin 1 receptor)
- Slc45a2 (solute carrier family 45, member 2)
- Rack1 (receptor for activated C kinase 1)
- Sox10 (SRY (sex determining region Y)-box 10)
- Dtnbp1 (dystrobrevin binding protein 1)
- Sema4a (sema domain, immunoglobulin domain (Ig), transmembrane domain (TM) and short cytoplasmic domain, (semaphorin) 4A)
- Tyrp1 (tyrosinase-related protein 1)
- Mysm1 (myb-like, SWIRM and MPN domains 1)
- Fgfr2 (fibroblast growth factor receptor 2)
- Atp7b (ATPase, copper transporting, beta polypeptide)
- Fscn1 (fascin actin-bundling protein 1)
- Hps5 (HPS5, biogenesis of lysosomal organelles complex 2 subunit 2)
- Prkcq (protein kinase C, theta)
- Mitf (melanogenesis associated transcription factor)
- Sema3c (sema domain, immunoglobulin domain (Ig), short basic domain, secreted, (semaphorin) 3C)
- Kitl (kit ligand)
- Bloc1s6 (biogenesis of lysosomal organelles complex-1, subunit 6, pallidin)
- Myo5a (myosin VA)
- Pax3 (paired box 3)
- Dock7 (dedicator of cytokinesis 7)
- Bloc1s5 (biogenesis of lysosomal organelles complex-1, subunit 5, muted)
- Rab27a (RAB27A, member RAS oncogene family)
- Hps1 (HPS1, biogenesis of lysosomal organelles complex 3 subunit 1)
- Aebp2 (AE binding protein 2)
- Gas1 (growth arrest specific 1)
- Gli3 (GLI-Kruppel family member GLI3)
- Myo10 (myosin X)
- Pcbd1 (pterin 4 alpha carbinolamine dehydratase/dimerization cofactor of hepatocyte nuclear factor 1 alpha (TCF1) 1)

Gene list: MP_HYPOPIGMENTATION
dilution of pigment in any or all tissues or a part of a tissue
Exact source: MP:0005408
